Organism: Danio rerio
Source: ZFIN single-gene phenotypes, by affected structure or process
Aspect: biological process

Genes whose perturbation gives this phenotype (1):
- kcnh6a (potassium voltage-gated channel subfamily H member 6a): (process quality) nkhspGFF3AEt + MO1-kcnh6a ZDB-PUB-180727-7

Phenotype: membrane repolarization during ventricular cardiac muscle cell action potential
The process in which ions are transported across a membrane such that the ventricular cardiomyocyte membrane potential changes in the direction from the positive membrane potential at the peak of the action potential towards the negative resting potential.
Identifier: GO:0098915
Parent terms: is a membrane repolarization during cardiac muscle cell action potential; is a ventricular cardiac muscle cell membrane repolarization; part of ventricular cardiac muscle cell action potential
